EGR1 (early growth response 1)
Homo sapiens, ChEA3 tissue library, pancreas

Content: genes co-expressed with the factor in samples of this tissue

Co-expressed genes (300):
IER2, FOSB, BTG2, RPRM, DUSP1, ARX, CELSR2, CDKN1C, GFRA3, NEUROD4, MPPED1, NDNF, JUN, PPP2R3B, NR4A1, CARTPT, HES5, C2CD4C, UNCX, WSB1, SOX1, POU3F4, IRF2BP2, KCNH6, PROC,
CASKIN1, FAM181A, SOX3, BCAM, KDM6B, CRB2, HES1, LLGL1, WNT6, POU3F2, NPAS4, ATF3, HS3ST4, LRCH2, IRF2BPL, PBXIP1, FOXP4, CPZ, CBARP, ZMYM3, TFAP2B, VANGL2, HOXD4, MIDN, NPW,
DBX1, FTCD, NACAD, FAM171A2, F7, EGR3, CCDC120, LY6H, AC138647.1, PRR36, GSX2, NRARP, FBRSL1, LRRC4B, NHLH1, TMEM190, POU3F3, GPR50, VSTM2L, KCNH8, IGDCC3, KCNT2, PLD3, MARCKS, NEFL,
PNMA3, PHF21B, H1-10, SYNGAP1, CSN1S1, HOXD3, CAMKV, CRTC1, FGF11, CNTFR, IRX1, SEZ6L, FOS, SEMA5B, HOXD1, PAX3, SLC34A3, NHSL3, KCND1, EGR2, AC009336.19, RFX4, RNF224, KLF6, CAMSAP3,
SLC6A5, IFT140, CAMK2N1, RP5-961K14.1, SRRM2, PPP1R2P4, NRXN3, MARCHF9, HES6, SERPINF2, CHGA, VWA5B2, RNF44, GTF2IP1, DLGAP4, SPINT1, RCOR2, GPR173, NCAN, ULK1, SETD5, AC023274.6, ATN1, FEV, TPCN1,
DPYSL5, FGFBP3, ZFP36L1, CELSR3, AC234582.2, DOT1L, PTH1R, FTH1P19, BAZ2A, RP11-656G20.1, TMEM178A, AC096582.8, NYAP1, DVL3, SLC2A1, ADGRB2, MINK1, NYNRIN, FAR2P4, GAL3ST1, EBF4, H1-0, MSI1, EGR4, ARID3A,
IGSF10, JPH3, PPP1R26, RHOB, SIDT2, TXNIP, TJP2, ZNF703, NEUROG1, KCNJ4, AQP10, AUTS2, NLGN2, NOTCH1, BRSK1, MID1IP1, ELFN1, FOXA2, RP11-40A7.2, TTLL10, MAPK13, CLSTN3, OTUD5, BRSK2, TMEM164,
ZFTA, PRKCG, SALL1, CLDN4, HOXA3, WHRN, RP5-1187M17.10, PCDH19, NOL4L, HOXA4, ZFP36L2, JUNB, RP11-815I9.3, SDK2, CYSRT1, GPC4, LMX1B, HMX1, SCRT2, PTPRS, RP11-433A19.2, HES4, PPP1R3B, SEZ6L2, SREBF2,
CST4, CRABP1, SOX2, OR5AW1P, DMRT3, WDR86, ADGRL1, BX842568.4, ITIH1, MAN2B1, RP11-958N24.1, GAA, NPHS2, PABPC5, OBSL1, LMTK3, ZNF219, LAMA5, ZFP36, MEIS3, PPP6R2P1, GOLGA2P10, CBX4, ZER1, ATP1B2,
CADM3, MAN2A2, RP4-669L17.8, RTN4RL2, ECE1, ZNF316, GIPR, CNTN2, PI4KAP2, BHLHE23, TMEM74B, LCN9, NR2F6, MAOA, HTRA1, SHROOM2, LAMB2, EFS, UNC5A, CYP4F27P, RP11-274B21.13, ZNF750, GFRA1, IHH, TLX3,
SOX12, IGFBP2, RERE, AFDN, STMN4, RNF208, PLAG1, INPP5E, IGF2, EP400, STRCP1, KLF4, PTCHD3P3, CST1, DLG4, CHERP, CXXC4, CACNA1I, PRR12, UBE2H, SYVN1, HNRNPA0, TMEM132A, KLF10, NFRKB,
RYR1, SEC16A, TMEM121B, GRIPAP1, CCDC162P, CNNM3, DUSP8, PLEKHG6, CLSTN1, PANX2, DLG5, NELL2, IER5L, CNOT12, ZNF503, FBRS, RP11-104C4.4, SLC26A11, ARHGAP33, OR2L5, SLC38A3, TTLL6, GLTPD2, BOC, BHLHE40
